Relations of Homo sapiens CCDC191 in curated interaction databases, through Pathway Commons

CCDC191 interacts with CALCOCO2 (IntAct/BioGRID) [PMID 21903422]; CETN1 (IntAct/BioGRID) [PMID 28514442, 33961781]; EEF1A1 (IntAct/BioGRID) [PMID 30021884]; PRKN (BioGRID) [PMID 35256949]; RPN1 (IntAct/BioGRID) [PMID 30021884].